# cystinuria

Organism: Homo sapiens
Source: GenCC gene-disease validity submissions

Genes (2):
- SLC3A1 (solute carrier family 3 member 1): definitive (autosomal recessive, Ambry Genetics); definitive (autosomal recessive, ClinGen) PMID:8054986 PMID:8486766; strong (autosomal recessive, Labcorp Genetics (formerly Invitae)) PMID:12239244 PMID:15691362; strong (autosomal dominant, PanelApp Australia) PMID:25964309; 2 more
- SLC7A9 (solute carrier family 7 member 9): definitive (autosomal recessive, ClinGen) PMID:10471498 PMID:11157794; strong (autosomal recessive, Labcorp Genetics (formerly Invitae)) PMID:11157794 PMID:24246330; strong (autosomal dominant, Labcorp Genetics (formerly Invitae)) PMID:11157794 PMID:15635077; definitive (autosomal recessive, Laboratory for Molecular Medicine); 3 more

Identifier: MONDO:0009067
